# protein kinase binding

Organism: Homo sapiens
Source: Harmonizome dataset GO Molecular Function Annotations 2023
Set type: molecular function
Association: gene-molecular function associations from curated gene annotations
Measurement: association by literature curation

Interacting selectively and non-covalently with a protein kinase, any enzyme that catalyzes the transfer of a phosphate group, usually from ATP, to a protein substrate. (Gene Ontology, GO_0019901)

Genes (512):
ABL1, ACE, ACSL3, ACTA2, ACTB, ACTBL2, ACTL9, ACVR1, ACVRL1, ADAM10, ADAM9, ADCY4, ADCY6, ADD2, ADIPOR1, ADRA2A, AGAP2, ANK2, ANKRA2, ANKRD2, AP1B1, AP2A1, AP2A2, APC, APPL1,
ARHGAP33, ARHGEF7, ATF2, ATF4, ATF7, ATG13, AURKA, AVPR1A, AVPR1B, AXIN1, AXIN2, BAD, BAG5, BANK1, BCAR1, BCL10, BCL2L1, BCL2L14, BECN1, BICD1, BLNK, BMPR2, BORA, CACUL1, CADPS,
CALM1, CALM2, CALM3, CAMK2N1, CAMK2N2, CASP9, CASS4, CAV1, CAV2, CAVIN2, CAVIN3, CCDC102B, CCDC88A, CCNA2, CCNB1, CCND1, CCND2, CCND3, CCNK, CD226, CD24, CD247, CD3E, CD4, CDC25A,
CDC25B, CDC25C, CDC42, CDH5, CDK5R1, CDK5R2, CDK5RAP1, CDK5RAP2, CDK5RAP3, CDKN1A, CDKN1B, CDKN2A, CDKN2B, CDKN2C, CDKN2D, CEACAM1, CEACAM20, CEACAM3, CEACAM4, CEACAM7, CEP152, CEP192, CEP43, CEP68, CHEK2,
CIMAP3, CIT, CKS1B, CKS2, CLTC, CNKSR2, CNTLN, CPAP, CRK, CSK, CSPG4, CTBP2, CYLD, DAB2IP, DACT1, DACT2, DACT3, DAXX, DAZAP2, DBF4B, DCTN1, DCTN2, DCX, DIRAS1, DNAJA3,
DNAJC3, DNM1, DOK7, DSP, DUSP1, DUSP10, DUSP16, DUSP19, DUSP22, DUSP3, DVL1, EEF1A1, EEF1A2, EEF2, ELAVL1, EMP2, EPHA1, EPHA4, ERCC6L2, ERRFI1, ESR1, EXOC2, EZR, FAF1, FBXO5,
FBXO7, FBXW5, FCRL3, FERMT2, FGR, FIRRM, FOXM1, FOXO3, FRMD5, FZD5, GARS1, GATA6, GCH1, GCSAM, GDF3, GHR, GNAT1, GOLGA2, GP6, GPRC5B, GRB2, GRB7, GRK5, GRM5, GSK3A,
GSK3B, GSKIP, GSTP1, GYS1, HCLS1, HDAC5, HDAC9, HIF1A, HINT1, HNRNPA0, HSF1, HSP90AA1, HSP90B2P, HSPB1, IBTK, IFNAR2, IKBKB, IL15RA, IL31RA, ILK, INKA1, INKA2, IQGAP1, IRAK1, IRAK3,
IRAK4, IRF5, IRGM, IRS1, ITGAV, ITGB1, ITGB2, JAK2, JTB, KAT2B, KCNA5, KCNQ1, KHDRBS1, KIF11, KIF13B, KIF14, KIF20A, KIZ, LATS1, LAX1, LCK, LIME1, LIMS1, LLGL1, LRBA,
LYST, MACROH2A1, MAD2L2, MAML1, MAP2K3, MAP2K6, MAP2K7, MAP3K1, MAP3K11, MAP3K12, MAP3K13, MAP3K2, MAP4K2, MAPK4, MAPK7, MAPK8, MAPK8IP1, MAPK8IP2, MAPK8IP3, MAPKAP1, MAPKAPK2, MAPKAPK3, MAPKAPK5, MAPRE1, MAPRE3,
MAPT, MARVELD3, MAVS, MFAP3, MICAL2, MSN, MVP, MYH6, NAIP, NBEA, NBEAL1, NBEAL2, NBR1, NEDD9, NEFH, NEK6, NEK9, NOD2, NOX4, NPM1, NR3C1, NR4A3, NSF, ORC3, OXSR1,
PAK2, PARN, PARP1, PAX6, PDCD10, PDE3B, PDGFRB, PDLIM5, PEBP1, PFKFB2, PGAM1, PHYHIP, PICK1, PIH1D1, PIN1, PINK1, PJA2, PKD1, PKIA, PKN1, PKP2, PLCG1, PLCG2, PLEK, PLK1,
POLA1, POTEE, POTEF, POTEI, POTEJ, POTEKP, PPEF2, PPM1D, PPP1CB, PPP1CC, PPP1R12A, PPP1R15A, PRAM1, PRC1, PRDX3, PRKAB1, PRKAB2, PRKACA, PRKAG1, PRKAG2, PRKAG3, PRKAR1A, PRKAR1B, PRKAR2A, PRKAR2B,
PRKCB, PRKCD, PRKCSH, PRKD2, PRKG2, PRKN, PRKRIP1, PRR7, PSG1, PSG3, PSG4, PSG6, PSG7, PSG8, PTK2, PTN, PTPN1, PTPN11, PTPN2, PTPN23, PTPN5, PTPN6, PTPRC, PTPRJ, PTPRK,
PTPRR, QARS1, RAB11FIP2, RAC1, RAC3, RACGAP1, RACK1, RAD9A, RARA, RB1CC1, RBBP6, RCC2, RELA, RELB, RFFL, RFPL1, RFPL2, RFPL3, RFPL4A, RFPL4AL1, RGCC, RHOG, RICTOR, RNF13, RNF138,
ROR2, RPS19, RPS3, RPS6, RPS7, RPTOR, RYR2, SACK1A, SACK1B, SACK1C, SACK1D, SACK1E, SACK1F, SACK1G, SACK1H, SASH1, SCN5A, SFN, SH2B3, SH2D1A, SIK1, SIKE1, SIRPA, SIRT1, SKAP1,
SKI, SLC12A2, SLC12A4, SLC12A7, SMAD3, SMCR8, SNAP91, SOCS1, SOX9, SPAG9, SPDYA, SPDYC, SPDYE1, SPDYE11, SPDYE14, SPDYE15, SPDYE16, SPDYE17, SPDYE2, SPDYE21, SPDYE2B, SPDYE3, SPDYE5, SPDYE6, SPDYE7P,
SPDYE8, SPDYE9, SPG11, SPRED1, SPRED2, SPRED3, SPRY2, SQSTM1, SRCIN1, STAT3, STING1, STK11IP, STK38, STX1B, SUFU, SV2A, SYN1, TAOK2, TBC1D14, TBL2, TCF3, TCF7L2, TCL1A, TCL1B, TELO2,
TEX14, TFRC, THY1, TICAM1, TICAM2, TIRAP, TJP2, TNIP1, TNIP2, TNNI3, TOM1L1, TOM1L2, TOP2A, TP73, TPCN2, TPR, TPRKB, TPX2, TRAF2, TRAF6, TREM2, TRIB1, TRIB2, TRIB3, TRIM21,
TRIM22, TRIM34, TRIM38, TRIM49, TRIM5, TRIM58, TRIM6, TRIM68, TRIP4, TRPV4, TSKS, TTN, TUBA4A, TWF2, UBE2V1, UFL1, UGT1A10, UGT1A7, UNC5C, USF1, USP37, UTRN, UXT, VDAC1, VRK1,
VRK2, WARS1, WAS, WDR45, WNK1, XIAP, YWHAG, YWHAZ, ZBTB4, ZC3HC1, ZFP36, ZFYVE26

Link: http://amigo.geneontology.org/amigo/term/GO:0019901
